Organism: Homo sapiens
Source: Gene Ontology annotations
Aspect: biological process
Evidence codes: IEA electronic annotation; ISS sequence or structural similarity

Genes annotated directly (1):
- CX3CR1 (C-X3-C motif chemokine receptor 1): involved in, ISS; IEA

GO term: multiple spine synapse organization, single dendrite
A process that is carried out at the cellular level which results in the assembly, arrangement of constituent parts, or disassembly of a synapse between a multiple synapse bouton and a single dendrite.
Identifier: GO:0150090
Parent terms: is a multiple spine synapse organization
